# aster

Organism: Drosophila melanogaster
Source: FlyBase phenotype annotations (phenotypic class, or the anatomical structure affected)

Genes whose perturbation gives this phenotype (27):
- Cks30A (Cyclin-dependent kinase subunit 30A): Cks30A<HG24> PMID:16033797; Cks30A<KO> PMID:16033797; Cks30A<RA74> PMID:16033797
- swa (swallow): swa<unspecified> PMID:12070614
- dhd (deadhead): dhd<J5> (maternal effect) PMID:27876811
- pins (partner of inscuteable): pins<P62> PMID:17507418
- Wee1 (Wee1 kinase): Wee1<ES1> (embryonic cycle 13, maternal effect) PMID:15589158; Wee1<ES1> (embryonic cycle 12, maternal effect) PMID:15589158
- asl (asterless): asl<2> PMID:17507418; asl<1>; asl<1> PMID:17935995; 1 more
- asun (asunder): asun<f02815> PMID:19357193
- CycB (Cyclin B): CycB<+t10> (embryonic cycle 6) PMID:12454065; CycB<+t10> (embryonic cycle 7) PMID:12454065; CycB<unspecified> PMID:12454065; 1 more
- Cdc27 (Cell division cycle 27): Cdc27<L7123> PMID:12953067
- tacc (transforming acidic coiled-coil protein): tacc<1> PMID:11433296; tacc<Ubi-p63E.PG> PMID:11433296
- Grip84 (Gamma-tubulin ring protein 84): Grip84<PG36> PMID:16236791
- asp (abnormal spindle): asp<1> (male) PMID:11352927
- ifc (infertile crescent): ifc<59I> PMID:9819060
- chic (chickadee): chic<35A> (male) PMID:9450933; chic<13E> (male) PMID:9450933; chic<01320> (male) PMID:9450933; 3 more
- hyx (hyrax): hyx<HT622> (somatic clone) PMID:36223339; hyx<w12-46> (somatic clone) PMID:36223339
- tsr (twinstar): tsr<1> PMID:8522587; tsr<2> PMID:8522587
- ncd (non-claret disjunctional): ncd<DN.54aa.GFP> (embryonic stage) PMID:23077560
- ms(3)Z3741: ms(3)Z3741<Z6027> PMID:18405358
- eRF3 (eukaryotic translation release factor 3): eRF3<63D> PMID:9556329
- Lkb1 (Lkb1 kinase): Lkb1<315> PMID:17507418
- Arl2 (ADP ribosylation factor-like 2): Arl2<Δ156> (somatic clone, third instar larval stage) PMID:26953351; Arl2<GS17851> (third instar larval stage) PMID:26953351; Arl2<Δ309> (somatic clone, third instar larval stage) PMID:26953351
- polo (polo): polo<S132408> PMID:11352929; polo<S025604> PMID:11352929; polo<1> PMID:10954431
- gammaTub37C (gamma-Tubulin at 37C): γTub37C<1> (embryonic stage) PMID:9973601
- Klp61F (Kinesin-like protein at 61F): Klp61F<07012> PMID:15367580
- spd-2 (spindle defective 2): spd-2<z3-5711> PMID:18291647; spd-2<z3-3316> PMID:18291647
- SRPK (SR Protein Kinase): SRPK<PL63> PMID:1905300
- thr (three rows): thr<ΔVQ.Tag:MYC> (maternal effect) PMID:12231632
